Disease: Septic Shock
Species: Homo sapiens
Database: DisGeNET, all sources
UMLS: C0036983
Class: Pathologic Function

Score 0.3 or more (6):
- TNF (tumor necrosis factor)
- AQP1 (aquaporin 1 (Colton blood group))
- C5AR1 (complement C5a receptor 1)
- GC (GC vitamin D binding protein)
- HLA-DRA (major histocompatibility complex, class II, DR alpha)
- NOS2 (nitric oxide synthase 2)

Score 0.1 to 0.3 (1):
FER

Score below 0.1, mostly text-mined (30):
IL10, ADM, CASP1, ANGPT1, ANGPT2, CD6, CPB2, CRP, CSF3, EDN1, F3, FCGR3B, NR3C1, HMGB1, HSPD1, IL1B, IL6, SAA1, SAA2, SLC5A1, TLR4, TNFRSF1A, TNFRSF1B, VEGFA, VWF,
ADAMTS13, NLRP1, DDAH2, PYCARD, NLRP12
